laminin-522 trimer
Rattus norvegicus, Gene Ontology annotations

A laminin complex composed of alpha5, beta2 and gamma2 polypeptide chains.

Identifier: GO:1990339
Synonyms: laminin-522; laminin-522 complex
Parent terms: is a laminin trimer
Aspect: cellular component
Evidence codes: IDA direct assay; IEA electronic annotation

Genes annotated directly (3):
- Lamb2 (laminin subunit beta 2): part of, IEA
- Lama5 (laminin subunit alpha 5): part of, IDA PMID:9417868
- Lamc2 (laminin subunit gamma 2): part of, IDA PMID:9417868
